# MINOCYCLINE HYDROCHLORIDE

Organism: Homo sapiens
Source: DSigDB
Evidence: text mining of abstracts

Genes named with it (60):
- ABCA1 (ATP binding cassette subfamily A member 1): PMID 22558613, 21861803, 20347820, 22531549, 22306747, 21501686
- ACKR5 (atypical chemokine receptor 5): PMID 21168947, 21030598, 20635157, 24405660, 22915469, 23562605
- ALB (albumin): PMID 20971088, 24072533, 24419406, 23212479, 23817325, 24726664
- ALOX5 (arachidonate 5-lipoxygenase): PMID 23238467, 20868701, 20868701, 20006627, 20006627
- APP (amyloid beta precursor protein): PMID 21602593, 22584394, 23983461, 23983461, 21770756, 22472085
- ATP8A2 (ATPase phospholipid transporting 8A2): PMID 24119167, 22507899, 22389449, 22703840, 22951907, 21561882
- AURKB (aurora kinase B): PMID 21030598, 24725889, 22002311, 20663900, 20590610
- BCL2 (BCL2 apoptosis regulator): PMID 22553633, 23270609, 23962569, 20606027, 20606027, 21424555
- BDNF-AS (BDNF antisense RNA): PMID 21967886, 21901501, 22057846, 22575526, 23337936, 23448475
- CASP3 (caspase 3): PMID 22013807, 22465414, 21633390, 23613842, 23270609, 24325836
- CCL4L2 (C-C motif chemokine ligand 4 like 2): PMID 22967863, 23562605, 21827829, 21660152, 22335964
- CD4 (CD4 molecule): PMID 20205570, 23603632, 23269596, 22895906, 22905236, 21861803
- CD68 (CD68 molecule): PMID 24036416, 21168408, 22710611, 21740131, 24138479, 20932820
- CD8A (CD8 subunit alpha): PMID 22895906, 21861803, 21327704, 20479889, 21501686, 22335964
- COX8C (cytochrome c oxidase subunit 8C): PMID 23238467, 20213226, 21474293, 24598069, 20407607
- CSF2 (colony stimulating factor 2): PMID 20807146, 19961313, 24342992, 22949587, 24486961, 24486961
- CX3CL1 (C-X3-C motif chemokine ligand 1): PMID 19368990, 24920619, 21963786, 24090601, 22001426, 20609517
- CX3CR1 (C-X3-C motif chemokine receptor 1): PMID 23525041, 19368990, 24920619, 24725889, 22335964
- CYCS (cytochrome c, somatic): PMID 24119167, 21424555, 22507899, 23200736, 23731227
- CYREN (cell cycle regulator of NHEJ): PMID 22218831, 23412240, 23787229, 21042447, 23572043, 22833303
- EFEMP2 (EGF-like fibulin extracellular matrix protein 2): PMID 20226770, 21215030, 21215030, 23363615, 21549181, 23647102
- EPHB2 (EPH receptor B2): PMID 22364340, 21861803, 22306747, 21501686, 21151481
- GCH1 (GTP cyclohydrolase 1): PMID 20169778, 22085690, 20216486, 24488033, 23471013, 24720843
- GFAP (glial fibrillary acidic protein): PMID 23264093, 24247278, 22558613, 23217034, 21571034, 20507614
- ICAM1 (intercellular adhesion molecule 1): PMID 24325836, 21463545, 22958438, 24491555, 21930116
- IDO1 (indoleamine 2,3-dioxygenase 1): PMID 24732038, 24732038, 21660152, 24594021, 24594021, 24594021
- IL10 (interleukin 10): PMID 23870534, 24409837, 20547972, 21501686, 23826999, 24425832
- IL1B (interleukin 1 beta): PMID 20818791, 22265659, 19777321, 19777321, 23934130, 22306153
- IL2 (interleukin 2): PMID 20005762, 23870534, 21501686, 21265468, 23184953, 24603311
- IL4 (interleukin 4): PMID 23470532, 23870534, 21501686, 20538348, 20538348, 23826999
- IL6 (interleukin 6): PMID 22392362, 24246167, 23105953, 23105953, 24247278, 24953064
- INS (insulin): PMID 20202692, 23168324, 24725889, 23866082, 22335964
- IRF6 (interferon regulatory factor 6): PMID 22973098, 21182193, 19932746, 24751148, 21122103, 23523650
- ISYNA1 (inositol-3-phosphate synthase 1): PMID 21267407, 22952811, 24488033, 25034944, 22972308, 21969850
- KSR1 (kinase suppressor of ras 1): PMID 22075707, 22546761, 21558048, 22927788, 23257546, 20499531
- LDHA (lactate dehydrogenase A): PMID 21350981, 20169778, 20455019, 24978586, 20406632, 24801142
- LIF (LIF interleukin 6 family cytokine): PMID 23824974, 23824974, 22265702, 23660195, 21669931, 21669931
- MAPK3 (mitogen-activated protein kinase 3): PMID 20486560, 24725889, 20019360, 23593315, 23184953, 24884548
- MCL1 (MCL1 apoptosis regulator, BCL2 family member): PMID 23962569, 22955922, 20723298, 23593315, 20663900, 22465296
- MMP2 (matrix metallopeptidase 2): PMID 20298932, 20213226, 20213226, 24667088, 24606818, 23581743
- MMP9 (matrix metallopeptidase 9): PMID 20410869, 22013966, 21737808, 22177314, 24176958, 24176958
- MPO (myeloperoxidase): PMID 21350981, 24753752, 22507899, 22998689, 24276086, 22704357
- MTR (5-methyltetrahydrofolate-homocysteine methyltransferase): PMID 23970502, 20406178, 21956241, 21565409, 20838243, 20708201
- NGF (nerve growth factor): PMID 22575526, 22399769, 21125447, 23554704, 20538348, 21151481
- OPTN (optineurin): PMID 22967863, 24751148, 21193045, 23566357, 23566357, 24603311
- PARP3 (poly(ADP-ribose) polymerase family member 3): PMID 21168408, 22265659, 21519495, 24035921, 23977149
- PLAT (plasminogen activator, tissue type): PMID 20410869, 20705929, 21909339, 20575623, 23691430, 23691430
- PLXNA3 (plexin A3): PMID 20805412, 22329950, 22581767, 20093756, 22964301
- POLD4 (DNA polymerase delta 4, accessory subunit): PMID 22004988, 22943572, 20202692, 21549181, 20418178, 19932746
- PTPRC (protein tyrosine phosphatase receptor type C): PMID 21168947, 21740131, 24325836, 24325836, 23977149
- RHO (rhodopsin): PMID 24791886, 22553633, 22589436, 24920619, 24325836, 23574143
- RNASEH2A (ribonuclease H2 subunit A): PMID 21282105, 22366182, 21048305, 24884548, 24938881
- SETD2 (SET domain containing 2, histone lysine methyltransferase): PMID 24412777, 20617879, 22389449, 22528459, 24292262
- SLC25A20 (solute carrier family 25 member 20): PMID 20347011, 24998659, 23613842, 21168947, 19756023, 22554776
- SLC6A3 (solute carrier family 6 member 3): PMID 20851713, 24324037, 22198699, 23959730, 20350577
- SOD1 (superoxide dismutase 1): PMID 19551536, 22336094, 21168408, 24291886, 20638444
- TLR4 (toll like receptor 4): PMID 24327884, 24358861, 22975447, 22926420, 22926420, 20649577
- TNF (tumor necrosis factor): PMID 21350981, 23770090, 19756023, 19536048, 21267407, 21175485
- TRAPPC9 (trafficking protein particle complex subunit 9): PMID 20383592, 20383592, 20383592, 20575622, 23286991, 20082560
- VEGFA (vascular endothelial growth factor A): PMID 24412777, 22399769, 23274564, 21672350, 23997940, 23977149
